# Submucosal gland basal, Lung

Organism: Homo sapiens
Source: singleCellBase
Tissue: Lung

Markers, PMID 32109386 (40):
- ABTB2 (ankyrin repeat and BTB domain containing 2)
- ADAMTS18 (ADAM metallopeptidase with thrombospondin type 1 motif 18)
- ANO1 (anoctamin 1)
- BCAN (brevican)
- BCL2A1 (BCL2 related protein A1)
- C1QTNF1 (C1q and TNF related 1)
- CD70 (CD70 molecule)
- COL4A1 (collagen type IV alpha 1 chain)
- COL4A2 (collagen type IV alpha 2 chain)
- CSPG4 (chondroitin sulfate proteoglycan 4)
- CXCR4 (C-X-C motif chemokine receptor 4)
- EDAR (ectodysplasin A receptor)
- ETV4 (ETS variant transcription factor 4)
- FABP7 (fatty acid binding protein 7)
- FGFR1 (fibroblast growth factor receptor 1)
- FRZB (frizzled related protein)
- GFRA1 (GDNF family receptor alpha 1)
- IGFBP4 (insulin like growth factor binding protein 4)
- IL27RA (interleukin 27 receptor subunit alpha)
- KREMEN2 (kringle containing transmembrane protein 2)
- LAMP5 (lysosome associated membrane protein 5)
- LGR6 (leucine rich repeat containing G protein-coupled receptor 6)
- MIA (MIA SH3 domain containing)
- NGF (nerve growth factor)
- NPPC (natriuretic peptide C)
- NTRK2 (neurotrophic receptor tyrosine kinase 2)
- PDE4B (phosphodiesterase 4B)
- RP11-161M6.2
- SAA1 (serum amyloid A1)
- SERPINA11 (serpin family A member 11)
- SERPINE2 (serpin family E member 2)
- SHISA2 (shisa family member 2)
- SOX10 (SRY-box transcription factor 10)
- SPHK1 (sphingosine kinase 1)
- STRA6 (signaling receptor and transporter of retinol STRA6)
- SYNPO2 (synaptopodin 2)
- TFAP2A (transcription factor AP-2 alpha)
- TGFA (transforming growth factor alpha)
- THY1 (Thy-1 cell surface antigen)
- TMEM158 (transmembrane protein 158)

Papers: In Vitro and In Vivo Development of the Human Airway at Single-Cell Resolution
